Organism: Homo sapiens
Source: Harmonizome dataset GO Biological Process Annotations 2023
Set type: biological process
Association: gene-biological process associations from curated gene annotations
Measurement: association by literature curation

Genes (43):
ADAMTS14, ADAMTS2, ADAMTS3, ATP7A, BMP1, COL11A1, COL11A2, COL12A1, COL14A1, COL18A1, COL1A1, COL1A2, COL27A1, COL2A1, COL3A1, COL5A1, COL5A2, COL5A3, COLGALT1, COLGALT2, CRTAP, CYP1B1, DDR2, DPT, GREM1,
LOX, LOXL1, LOXL2, LOXL3, LOXL4, LUM, NF1, OPTC, P3H4, PLOD3, PXDN, SCX, SERPINF2, SERPINH1, TGFB2, TGFBR1, TLL1, TLL2

Set: collagen fibril organization
Any process that determines the size and arrangement of collagen fibrils within an extracellular matrix. (Gene Ontology, GO_0030199)
Link: http://amigo.geneontology.org/amigo/term/GO_0030199
